Set: TG(16:0/18:2(9Z,12Z)/20:1(11Z))[iso6]
Species: Homo sapiens
Database: Harmonizome dataset HMDB Metabolites of Enzymes
Link: http://www.hmdb.ca/metabolites/HMDB05389
Set type: metabolite
Association: protein-metabolite associations by manual literature curation
Measurement: association by literature curation

Genes (30):
- CES1 (carboxylesterase 1)
- MTTP (microsomal triglyceride transfer protein)
- LIPC (lipase C, hepatic type)
- PNLIPRP1 (pancreatic lipase related protein 1)
- DGAT2 (diacylglycerol O-acyltransferase 2)
- PNLIPRP3 (pancreatic lipase related protein 3)
- APOC2 (apolipoprotein C2)
- PLIN4 (perilipin 4)
- CPT2 (carnitine palmitoyltransferase 2)
- LIPE (lipase E, hormone sensitive type)
- PNLIP (pancreatic lipase)
- LIPA (lipase A, lysosomal acid type)
- CEL (carboxyl ester lipase)
- P4HB (prolyl 4-hydroxylase subunit beta)
- DGAT1 (diacylglycerol O-acyltransferase 1)
- CPT1A (carnitine palmitoyltransferase 1A)
- MGLL (monoglyceride lipase)
- LIPG (lipase G, endothelial type)
- LPL (lipoprotein lipase)
- GPAT3 (glycerol-3-phosphate acyltransferase 3)
- CPT1B (carnitine palmitoyltransferase 1B)
- PNLIPRP2 (pancreatic lipase related protein 2 (gene/pseudogene))
- PLB1 (phospholipase B1)
- MOGAT3 (monoacylglycerol O-acyltransferase 3)
- LIPF (lipase F, gastric type)
- PNPLA2 (patatin like domain 2, triacylglycerol lipase)
- PNPLA4 (patatin like domain 4, phospholipase and triacylglycerol lipase)
- MOGAT2 (monoacylglycerol O-acyltransferase 2)
- PNPLA3 (patatin like domain 3, 1-acylglycerol-3-phosphate O-acyltransferase)
- MOGAT1 (monoacylglycerol O-acyltransferase 1)
